microRNA set: GO0014031 mesenchymal cell development
Species: Rattus norvegicus
Database: miEAA, miRWalk GO mature

microRNAs (4):
rno-miR-1-3p, rno-miR-15b-5p, rno-miR-16-5p, rno-miR-34a-5p
